Curated gene-disease associations, DisGeNET
Organism: Homo sapiens
Each line gives the genes, then the name.

CDK8, FADD -> Abnormality of cardiovascular system morphology
AP1B1 -> Abnormality of copper homeostasis
FBXW11, TRAF7 -> Abnormality of digit
DDX6, TRAF7 -> Abnormality of limbs
SLC5A6 -> Abnormality of metabolism/homeostasis
KMT2E -> Abnormality of skull size
SUZ12 -> Abnormality of the abdominal wall
PCGF2 -> Abnormality of the cerebrum
CDH2, LSS, MAB21L1 -> Abnormality of the genital system
PIGB, FBXW11 -> Abnormality of the head
CTLA4, CDCA7 -> Abnormality of the intestine
CCDC47 -> Abnormality of the liver
ACTG1 -> Abnormality of the pinna
SUZ12, PPP1R21 -> Abnormality of the respiratory system
TRRAP, ZMIZ1 -> Abnormality of the urinary system
SYCP3, CREB5 -> Abortion, Habitual
BHMT, NOS3, MTHFD1 -> Abruptio Placentae
TBX22 -> Abruzzo Erickson syndrome
MPV17, PRDM12, FAAHP1 -> Absence of pain sensation
LMBR1 -> Absence of tibia with polydactyly
EPG5 -> Absent corpus callosum cataract immunodeficiency
NADSYN1 -> Absent kidney
RPL26 -> Absent thumb, bilateral
SOX9 -> Acampomelic Campomelic Dysplasia
APOB -> Acanthocytosis With Hypobetalipoproteinemia
ATP2A2 -> Acantholytic Dyskeratotic Epidermal Nevus
CAT -> Acatalasemia Japanese type
CAT -> Acatalasemia Swiss type
CAT -> Acatalasia
ACACA -> Acetyl-CoA: carboxylase deficiency
LMBR1 -> Acheiropodia
TRIP11 -> Achondrogenesis type 1A
COL2A1 -> Achondrogenesis type 2
SLC26A2 -> Achondrogenesis, type IB (disorder)
FGFR3 -> Achondroplasia
FGFR3 -> Achondroplasia, Severe, With Developmental Delay And Acanthosis Nigricans
CNGA3 -> Achromatopsia 2
CNGB3, COL11A1 -> Achromatopsia 3
OPN1MW, OPN1LW -> Achromatopsia incomplete, X-linked
ACP2 -> Acid Phosphatase Deficiency
